Gene list: TCF12/HEB 22897851 ChIP-Seq JUKARTE6-1 Human
Species: Homo sapiens
Database: Enrichr library ChEA 2022
Study: PMID:22897851
Set type: target genes near binding peaks of a transcription factor in ChIP experiments
Resource: https://maayanlab.cloud/chea3/

Genes (1593):
ABAT, ABCA4, ABCC1, ABCD4, ABHD15, ABHD2, ABI2, ABL2, ACBD6, ACRBP, ACRV1, ACSBG2, ACSS1, ACTG2, ACTN1, ACTR2, ACTR3, ACTR3C, ACVR2B, ADAM32, ADAMTS19, ADAMTSL3, ADCY10, ADH1A, ADH4,
ADORA2B, ADRA1D, ADRB1, AFTPH, AGAP4, AGBL1, AGPAT3, AGPAT5, AGPS, AGR3, AHI1, AIM2, AKAP11, AKIRIN1, AKIRIN2, AKR7L, ALAS1, ALDH6A1, ALDH8A1, ALG9, ALKBH3, ALOXE3, ALPL, AMOTL1, AMPD3,
AMZ1, ANAPC1, ANGPT2, ANGPTL2, ANGPTL5, ANKDD1A, ANKRD1, ANKRD20A1, ANKRD36, ANKRD55, ANLN, ANXA11, ANXA6, AOAH, AP1M1, APBA2, APBB1IP, APC, APCDD1, APCDD1L, APEH, APOL3, AQP3, AQP5, AQP8,
AQP9, ARC, ARF6, ARFGAP1, ARFGAP3, ARHGAP18, ARHGAP25, ARHGAP26, ARHGAP8, ARHGEF3, ARHGEF4, ARID5B, ARIH1, ARL4D, ARL8B, ARL9, ARMC2, ARMC9, ARPC2, ARPP21, ARRDC4, ARSB, ART3, ART4, ARV1,
ASAP1, ASAP3, ASCL1, ASMTL, ASS1, ASXL2, ASZ1, ATG16L2, ATG7, ATP2A3, ATP6V0D2, ATP6V1C1, ATXN2, AUTS2, AZI2, B4GALNT3, BACH2, BAG4, BANF1, BARHL1, BARX1, BCAS2, BCAT1, BCKDHB, BDKRB2,
BEGAIN, BFSP1, BICD1, BID, BLK, BMP2K, BMP7, BMP8B, BMS1, BNC1, BNIP3L, BOC, BOK, BPI, BRD4, BRPF3, BRS3, BTBD8, BTD, BTN2A1, BTN3A2, BTN3A3, BTRC, C1GALT1, C1QTNF7,
C2CD4B, CABIN1, CACNA1D, CACNA1E, CALCB, CALCRL, CALM1, CALML4, CALR3, CAMK2D, CAMK4, CAP1, CAPN7, CAPSL, CAPZA2, CARD8, CARHSP1, CARM1, CASP14, CASS4, CASZ1, CBL, CBX2, CCDC102B, CCDC110,
CCDC150, CCDC47, CCDC62, CCDC69, CCL3L3, CCNG2, CCR2, CCR4, CCR7, CCR9, CCRL2, CD163, CD180, CD1B, CD2, CD200R1L, CD28, CD2AP, CD300LD, CD44, CD55, CD58, CD82, CD9, CD99,
CDA, CDC25A, CDC27, CDC42EP2, CDC42SE2, CDC5L, CDC6, CDC7, CDH11, CDH13, CDH16, CDK13, CDK5R1, CDK5R2, CDK5RAP1, CDKN1A, CDRT15, CDYL, CEACAM19, CEBPG, CELF2, CELF4, CELSR1, CENPB, CEP164,
CES1, CES2, CFHR2, CFHR4, CFI, CFL2, CFTR, CHAF1B, CHCHD3, CHD1, CHD9, CHKA, CHRD, CHRM3, CHRNA2, CHST15, CHST3, CHURC1, CISH, CKAP2L, CLCC1, CLDN19, CLDN8, CLDN9, CLEC16A,
CLEC5A, CLIC6, CLINT1, CLNK, CLPTM1L, CLRN3, CMC1, CMPK2, CMTM3, CNOT4, CNOT6, COBLL1, COG1, COG3, COL16A1, COL24A1, COL2A1, COL6A6, CORIN, CORO2A, COX7A2L, COXFA4, CPAP, CPLX1, CPNE5,
CPVL, CPXM1, CRB1, CRBN, CRHR1, CRY1, CRYAA, CSF2, CSH1, CSH2, CSNK1G1, CSNK2B, CSRP2, CSRP3, CST2, CTAGE1, CTCF, CTDSPL, CTNNA1, CTTN, CTXN3, CUX1, CX3CR1, CXCL1, CXCL12,
CXCR6, CXXC5, CYLC2, CYP17A1, CYP27C1, CYP2E1, CYP4X1, CYTH2, DAB2, DAGLB, DAPK1, DAPL1, DBH, DCAF6, DCAF8, DCC, DCK, DCLK3, DCTN4, DCUN1D1, DDR1, DDX17, DDX31, DDX42, DDX50,
DDX6, DEFB134, DENND1C, DENND2D, DENND3, DENND5A, DEPDC1B, DGKZ, DHRS7B, DHX16, DHX32, DIAPH1, DIS3L2, DKK3, DLG1, DLX1, DLX2, DMBX1, DMRT3, DNAH14, DNAH17, DNAH6, DNAJB6, DNMT3A, DNTT,
DOCK9, DOK2, DPH5, DPPA2, DSCAML1, DUOX1, DUSP1, DUSP16, DUX4, DYM, DYNC1LI2, DYNLL1, DYNLRB2, DYRK1A, E2F2, ECE1, ECE2, ECHDC3, EDEM1, EDN2, EED, EFNA4, EFR3B, EGFLAM, EIF3B,
EIF3L, EIF3M, EIF4E, EIF4EBP1, ELF3, ELOVL5, EMB, EN2, ENC1, ENPP7, ENSA, EPAS1, EPB41L1, EPB41L5, EPGN, EPHA2, EPHX1, EPHX2, EPN2, EPS15L1, ERAP2, ERBB2, ERBB4, ERC1, EREG,
ERGIC3, ERMP1, ERRFI1, ESCO2, ESM1, ESPL1, ESR2, ESYT2, ESYT3, ETV3, ETV4, ETV6, EVI5, EXOC2, EXOC8, EXOG, EXOSC2, EXTL1, EXTL2, EYA3, EZH1, EZH2, F13A1, F2RL2, F3,
FABP3, FABP5, FABP6, FADD, FAF2, FAM110C, FAM133B, FAM13C, FAM167A, FAM186B, FAM20A, FAM53B, FAM78A, FAM89A, FANCI, FANK1, FAT3, FBL, FBLN1, FBLN2, FBLN5, FBN3, FBXL20, FBXO27, FBXO28,
FBXO31, FBXO32, FBXO34, FBXW11, FBXW2, FBXW7, FCGBP, FEN1, FGD2, FGD4, FGD5, FGF2, FH, FLCN, FLNB, FLT4, FMNL3, FNBP1L, FNDC3A, FOS, FOXD1, FOXF1, FOXI2, FOXJ1, FOXP4,
FOXS1, FRAS1, FRG2, FRG2C, FRMD4B, FRMPD1, FRMPD4, FRRS1, FRYL, FTH1, FUCA1, FUT1, FXYD2, FYN, FZD2, GAB3, GAB4, GABRA5, GABRB3, GABRR1, GAL, GALK1, GALNT1, GALNT10, GALNT8,
GART, GAS2L3, GAS7, GATAD1, GCC2, GCLC, GCOM1, GFRA4, GGT1, GGTLC2, GIMAP4, GJA3, GJD4, GK2, GKN1, GLI3, GLOD4, GLS, GMCL1, GNA11, GNG10, GNPDA1, GNRH1, GNRH2, GOLGA4,
GOLGA6L10, GOLGA8B, GOLPH3, GORAB, GPATCH8, GPC1, GPNMB, GPR132, GPR135, GPR174, GPR27, GPX2, GRB14, GRB2, GRHPR, GRIA2, GRID1, GRIK1, GRIN2A, GRIP1, GRTP1, GSTO2, GSTT2B, GTF2E1, GTF2F2,
GTF3A, GTF3C4, GTPBP1, GXYLT2, GZMK, HABP2, HACL2, HAND2, HAPLN2, HARBI1, HAUS3, HAVCR2, HBS1L, HCG22, HCLS1, HCRTR1, HDAC1, HDC, HECA, HELQ, HEXIM2, HEYL, HFM1, HGF, HHEX,
HHIP, HHLA2, HIGD1C, HIVEP2, HLA-DOB, HLA-G, HLF, HLX, HMHB1, HNRNPR, HOXC13, HOXD1, HPDL, HPGDS, HSPA13, HSPB1, HSPB8, HTR5A, HTR6, HTRA3, ICAM1, ICMT, IFI16, IFIT3, IFT70A,
IGF1, IGF2BP1, IGF2R, IKZF1, IL12B, IL22RA2, IL23R, IL33, IL4R, IL6R, IL6ST, INPP5A, INPP5D, INTS4, INTU, INVS, IQCF2, IQCH, IQGAP2, IQGAP3, IQSEC1, IRAK2, IRF1, IRF6, IRX4,
IRX6, ISL2, ISM1, ITGA11, ITGA4, ITGA9, ITIH1, ITK, ITPR2, ITPRIPL1, IVD, IVL, JAG2, JAKMIP1, JAM3, JPH3, JUN, KAT2B, KBTBD11, KBTBD12, KBTBD3, KCNA2, KCNA5, KCNB2, KCNG1,
KCNIP2, KCNJ1, KCNJ13, KCNJ6, KCNK1, KCNK13, KCNMB2, KCNN2, KCNQ4, KCTD4, KDM5B, KHDRBS1, KHDRBS3, KIAA0319, KIAA1614, KIF19, KIF3A, KIF3B, KIF3C, KIT, KLC2, KLF12, KLF15, KLF17, KLF6,
KLHDC10, KLHDC7A, KLHDC8A, KLHL22, KLHL27, KLHL31, KLHL8, KLRB1, KNTC1, KPNA3, KPRP, KRAS, KRT222, KRT8, KRTAP12-2, KRTAP19-8, KRTAP26-1, KRTAP6-2, LACTB, LAMB1, LAMP1, LARS2, LCE2C, LCE3C, LCT,
LCTL, LEFTY2, LEKR1, LENG8, LGR6, LHFPL2, LHFPL5, LILRB4, LILRB5, LIMA1, LIMK2, LIMS1, LIMS3, LIN7A, LINGO4, LITAF, LMOD1, LPGAT1, LPL, LRIG1, LRP12, LRRC1, LRRC28, LRRC36, LRRC37A2,
LRRC55, LRRC8A, LRRFIP1, LRRFIP2, LSM3, LTBP2, LY75, LYZL2, LZTFL1, LZTS1, MACROD1, MAFA, MAGEB2, MAGOHB, MAN1A2, MAN1C1, MANF, MANSC1, MAP2K5, MAP3K14, MAP3K2, MAP3K7, MAP3K8, MAP7, MAPK1,
MAPK13, MAPRE3, MAS1, MAST1, MBTPS1, MC3R, MC4R, MCAM, MCM2, MED15, MED30, MED4, MEF2D, MEOX1, MERTK, MFAP3, MFHAS1, MGAM, MGAT1, MGMT, MGST2, MICALL2, MIER2, MITF, MIXL1,
MKKS, MLYCD, MMADHC, MMP2, MMRN2, MNAT1, MND1, MNDA, MNS1, MOCS1, MORC3, MORN3, MPHOSPH8, MPHOSPH9, MPPED2, MRAS, MRPL11, MRPL15, MRPL17, MRPL55, MRPS11, MRPS21, MRPS6, MSI1, MSN,
MSTN, MTA1, MTA2, MTIF2, MTIF3, MTM1, MTMR12, MTRF1, MTSS1, MTUS2, MUC20, MUC4, MX2, MYB, MYCN, MYEOV, MYH15, MYH6, MYO1F, MYO1G, MYO3A, MYO7B, MYOM2, N4BP2, N4BP3,
NAA30, NAGLU, NANP, NAV1, NBEAL2, NBPF1, NBPF6, NCAPD3, NDRG1, NDRG3, NDUFA11, NDUFV3, NECAB2, NEDD1, NEK10, NEK2, NES, NETO1, NEUROD2, NEUROG3, NF2, NFASC, NFIL3, NFX1, NGEF,
NGF, NIF3L1, NIN, NINJ2, NINL, NKAIN4, NKD2, NKX2-6, NLRP4, NLRP8, NMS, NNMT, NOL7, NPAS2, NPBWR1, NPEPL1, NPPA, NPR2, NPTX1, NQO1, NR2E3, NRBP2, NSMCE1, NT5C2, NT5DC3,
NT5E, NT5M, NUCB2, NUCKS1, NUDCD1, NUDCD3, NUDT14, NUDT16, NUDT5, NUDT7, NUP160, NUP93, NUP98, NWD1, NXNL2, OBSCN, OCIAD1, OCRL, OIT3, OLFM2, OLFML2B, OMA1, OPRK1, OPTC, OR10G2,
OR10H2, OR10H3, OR10H4, OR13F1, OR1L3, OR2V2, OR4A5, OR4D6, OR52K1, OR5B17, OR5C1, OR5L1, OR5M10, OR8B4, OSBP, OSBPL2, OSBPL3, OSBPL5, OSCAR, OSCP1, OSR1, OSTC, OSTF1, OTOP3, OXNAD1,
P2RX1, P2RX7, P4HA1, P4HA2, PABPC1, PACS1, PAFAH2, PAG1, PAM, PAPOLG, PAQR7, PARD3, PARP8, PATE4, PDCL3, PDE4A, PDE7A, PDE9A, PDHA2, PDHX, PDLIM1, PDS5A, PDS5B, PDSS1, PDXK,
PEA15, PEBP1, PELO, PEX1, PFDN1, PGAM2, PGAP1, PGF, PGLYRP3, PGM2, PGPEP1L, PHACTR1, PHACTR3, PHACTR4, PHF21B, PHIP, PHTF1, PHYHD1, PIAS1, PIGM, PIGV, PIK3C2B, PIK3R1, PIK3R5, PIK3R6,
PIP4K2A, PIP5K1B, PITPNM2, PITX1, PKD1L3, PKP1, PLA1A, PLA2G2E, PLBD1, PLCD4, PLCL1, PLCL2, PLD4, PLEKHA8, PLEKHB1, PLEKHF2, PLIN2, PLXND1, PMM1, POGK, POLA2, POLG, POLL, POPDC2, POTEA,
PPIA, PPIAL4G, PPP1R15B, PPP2R1A, PPP2R2C, PPP2R2D, PPP2R3A, PPP2R5C, PPP2R5E, PRAMEF14, PRAMEF19, PRAMEF20, PRCD, PRDX2, PRDX6, PRELP, PRKACB, PRKCB, PRKCQ, PRKCZ, PRL, PRLR, PROK1, PROK2, PROKR1,
PROP1, PRPF40B, PRPF8, PRPH, PRR22, PRR4, PRR5L, PRSS12, PRSS50, PRTG, PSEN2, PSMA6, PSMD5, PSMG2, PTCHD1, PTGER2, PTGER4, PTGFRN, PTH1R, PTP4A2, PTPN2, PTPN9, PTPRB, PTPRD, PTPRE,
PTPRS, PTPRT, PTTG2, PUS7, PUS7L, PXDN, PYGB, PYGO1, PYHIN1, QRFPR, R3HCC1, R3HDM1, RAB11A, RAB11B, RAB11FIP4, RAB18, RAB23, RAB2A, RAB31, RAB35, RAB38, RAD50, RAE1, RAET1L, RAG1,
RAG2, RAI1, RALGAPA1, RAN, RAPGEF4, RAPGEF6, RAPH1, RASA1, RASD2, RASGRF1, RASL11A, RASSF10, RASSF2, RB1, RBM17, RBM26, RCN1, RCOR2, REEP1, REEP5, RET, REV1, RFESD, RFPL4B, RFTN1,
RFX7, RGMA, RGPD6, RGR, RGS10, RGS14, RGS6, RHBDL3, RHCG, RHOB, RHOBTB2, RHOT2, RIBC2, RILP, RIMBP3, RIMBP3B, RIMS2, RIMS3, RIN2, RIOK2, RMND5A, RNF113B, RNF144A, RNF157, RNF212,
RNF39, RNF7, RNF8, ROBO3, ROCK2, ROPN1L, ROR1, RPA3, RPAP2, RPL14, RPL21, RPL28, RPRD2, RPSA2, RRAGD, RRP1B, RRP7A, RSPO1, RTN4, RTN4IP1, RTN4RL1, RTP2, RTP3, RUFY1, RUMY1,
RUNX2, RUNX3, RUVBL1, RXFP2, RXRG, S100Z, SACK1A, SACK1H, SAMD12, SAMD4A, SAP30, SATB1, SAV1, SBF2, SBNO1, SCGB1C1, SCMH1, SCRG1, SCRN1, SCUBE1, SCYL1, SDCBP2, SDK2, SEC13, SEC31B,
SEC61A2, SEH1L, SEMA4F, SENP7, SENP8, SEPHS1, SERINC5, SERPINA12, SERPINB1, SERPIND1, SERTAD4, SETMAR, SETX, SFMBT1, SGCG, SGIP1, SH2B2, SH2D3C, SH3BP2, SH3BP4, SH3BP5, SH3GLB1, SH3TC1, SHANK2, SHB,
SHC2, SHE, SHISA4, SIDT1, SIK3, SIPA1L1, SIRT5, SIX1, SIX6, SKP1, SLA, SLAMF1, SLC10A4, SLC12A8, SLC13A2, SLC16A5, SLC17A8, SLC18A2, SLC1A1, SLC1A4, SLC1A7, SLC22A1, SLC22A3, SLC22A6, SLC22A7,
SLC22A9, SLC23A2, SLC25A1, SLC25A12, SLC25A19, SLC25A32, SLC29A4, SLC2A12, SLC2A14, SLC2A5, SLC30A7, SLC32A1, SLC34A2, SLC35B4, SLC36A4, SLC38A11, SLC38A8, SLC39A13, SLC39A2, SLC3A1, SLC44A2, SLC5A10, SLC61A1, SLC6A19, SLC7A1,
SLCO3A1, SLFN12L, SLIT1, SLITRK6, SMAD1, SMARCA2, SMARCE1, SMC2, SMNDC1, SMS, SMUG1, SNED1, SNRK, SNRNP40, SNTA1, SNTB1, SNTG2, SNX10, SNX31, SOCS1, SOCS3, SORBS2, SORBS3, SOX3, SP140L,
SP9, SPAG1, SPATA2, SPATA24, SPC24, SPG21, SPINK4, SPO11, SPOCK1, SPP2, SPRR1A, SPRR2F, SPRR3, SPSB1, SPTLC1, SRCIN1, SREBF1, SRPK3, SRRM3, SRRM4, SSBP2, SSBP3, SSH3, SSR1, SST,
ST3GAL1, ST3GAL2, ST3GAL3, ST3GAL5, STAG1, STAM, STAP1, STARD4, STARD9, STAU1, STEAP4, STIM1, STK25, STK39, STMN1, STOX2, STT3B, STX16, STXBP1, STXBP4, SUB1, SULT1C2, SULT1C4, SUMF2, SUMO2,
SV2B, SVIP, SVOPL, SYCP1, SYNJ2, SYNRG, SYT13, SYT6, SYT7, TACC2, TACO1, TACR1, TAF8, TAGAP, TANC1, TARP, TASP1, TATDN2, TAX1BP1, TBC1D10A, TBC1D10B, TBC1D2, TBC1D9B, TBPL2, TC2N,
TCEA3, TCF7, TCP11, TCP11L2, TDG, TDRD12, TEAD1, TECRL, TEKT3, TEX15, TEX9, TFCP2L1, TFG, TGFB3, TGFBR2, THAP1, THAP4, THBS2, THBS4, THEMIS, THTPA, THUMPD1, THYN1, TICAM1, TIFA,
TJP2, TLE3, TLK2, TLR2, TMCO1, TMEM100, TMEM106C, TMEM120B, TMEM121, TMEM131, TMEM132C, TMEM174, TMEM18, TMEM184B, TMEM185B, TMEM186, TMEM200B, TMEM207, TMEM209, TMEM216, TMEM229A, TMEM233, TMEM26, TMEM39A, TMEM41A,
TMEM43, TMPPE, TMPRSS13, TMPRSS5, TMPRSS9, TMSB4X, TMT1A, TNFAIP2, TNFAIP3, TNFAIP8, TNFRSF10A, TNFRSF13B, TNFRSF1A, TNFRSF1B, TNFRSF21, TNFRSF8, TNK2, TNPO3, TNRC18, TOM1L1, TOMM20L, TOP3A, TOX3, TP63, TPX2,
TRA2B, TRAF1, TRAF3, TRAF6, TRANK1, TRIM14, TRIM24, TRIM38, TRIM55, TRIM62, TRIM71, TRIM8, TRMT5, TRNP1, TRPC1, TRPM1, TRPM8, TSHZ1, TSLIG3B, TSPAN15, TSPAN5, TSPAN7, TSSC4, TSSK6, TTBK1,
TTC13, TTC28, TTC33, TTC39B, TTC5, TTC8, TTC9, TTK, TTPAL, TULP4, TXNRD1, UBE2D3, UBE2E2, UBE2E3, UBE2F, UBE2O, UBE2Q2, UBE2S, UBE2V1, UBE2V2, UBE2W, UBE3C, UBE4B, UBXN2B, UCK2,
UCN3, UCP3, UGGT1, UGP2, UGT1A10, UGT3A2, UNC119, UNC13A, UNCX, USE1, USP12, USP14, USP32, USP36, UST, VAPB, VAT1L, VAV3, VAX1, VDR, VPS26B, VPS33A, VPS33B, VPS45, VPS4A,
VRK1, VSX2, VWA2, VWA3B, VWDE, VWF, WASF2, WDR20, WDR25, WDR36, WDR37, WDR43, WDR86, WNK1, WNT2B, WNT3, WNT3A, WNT4, WT1, XCR1, XG, XIRP1, XIRP2, XKR3, XKR7,
XPNPEP1, XPO4, XPR1, YJEFN3, YPEL1, YPEL5, YTHDF1, ZBTB10, ZBTB12, ZBTB17, ZBTB43, ZBTB7A, ZBTB9, ZC3H13, ZC3H18, ZCCHC14, ZDHHC20, ZDHHC23, ZFAND3, ZFP41, ZFYVE26, ZNF114, ZNF136, ZNF169, ZNF248,
ZNF263, ZNF277, ZNF311, ZNF33B, ZNF347, ZNF382, ZNF398, ZNF438, ZNF445, ZNF45, ZNF468, ZNF493, ZNF555, ZNF562, ZNF57, ZNF573, ZNF577, ZNF595, ZNF609, ZNF618, ZNF628, ZNF641, ZNF7, ZNF700, ZNF706,
ZNF716, ZNF717, ZNF736, ZNF746, ZNF747, ZNF768, ZNF780A, ZNF787, ZNF829, ZNF836, ZNF846, ZNF92, ZNFX1, ZNRF4, ZSCAN21, ZSCAN5A, ZXDC, ZYG11A
